autosomal recessive spinocerebellar ataxia 29
Drosophila melanogaster, Alliance of Genome Resources disease annotations

An autosomal recessive cerebellar ataxia characterized by delayed motor development in early infancy followed by difficulty walking due to an ataxic gait or inability to walk, hypotonia, and variably impaired intellectual development that has material basis in homozygous or compound heterozygous mutation in the VPS41 gene on chromosome 7p14.

Identifier: DOID:0070410
Synonyms: Barakat-van Ham-Kaya syndrome; BAVAHAKA; NEDHCA; neurodevelopmental disorder with hypotonia and cerebellar ataxia; SCAR29
Parent terms: is a autosomal recessive cerebellar ataxia
Evidence codes: IEA electronic annotation

Associated genes (1):
- lt (light): implicated via orthology, IEA based on VPS41 (Hsa)
